Structure: ABprappaa
Species: Caenorhabditis elegans
Database: Alliance of Genome Resources curated wild-type expression
Description: embryonic cell
Identifier: WBbt:0006350
Parent terms: is a embryonic cell

Genes expressed here (4):
- egl-18 (Putative transcription factor egl-18): (Nematoda Life Stage, in situ reporter) PMID:11532911
- elt-6 (Transcription factor elt-6): (Nematoda Life Stage, in situ reporter) PMID:11532911
- hlh-2 (Helix-loop-helix protein hlh-2): (Nematoda Life Stage, immunohistochemistry) PMID:9187144
- ten-1 (EGF-like domain-containing protein;Teneurin-1;Tox-GHH domain-containing protein): (Nematoda Life Stage, in situ reporter) PMID:15936327
